Organism: Homo sapiens
Source: Probes & Drugs

Targets (19):
- ADRA1A (adrenoceptor alpha 1A): cellular pActivity 5.97
- ADRA2A (adrenoceptor alpha 2A): biochemical pActivity 6.27
- CHRM1 (cholinergic receptor muscarinic 1): cellular pActivity 5.71
- CHRM2 (cholinergic receptor muscarinic 2): biochemical pActivity 6.57
- CYP1A2 (cytochrome P450 family 1 subfamily A member 2): biochemical pActivity 5.3
- CYP2D6 (cytochrome P450 family 2 subfamily D member 6 (gene/pseudogene)): biochemical pActivity 5.5
- DRD1 (dopamine receptor D1): biochemical pActivity 5.7
- DRD3 (dopamine receptor D3): biochemical pActivity 5.93
- GABRA1 (gamma-aminobutyric acid type A receptor subunit alpha1): biochemical pActivity 4.6
- HRH1 (histamine receptor H1): antagonist
- HTR1A (5-hydroxytryptamine receptor 1A): biochemical pActivity 5.98
- KCNH2 (potassium voltage-gated channel subfamily H member 2): biochemical pActivity 6.0
- LMNA (lamin A/C): biochemical pActivity 6.45
- NR1H4 (nuclear receptor subfamily 1 group H member 4): antagonist
- OPRM1 (opioid receptor mu 1): biochemical pActivity 4.73
- RORC (RAR related orphan receptor C): biochemical pActivity 4.6
- SLC6A2 (solute carrier family 6 member 2): biochemical pActivity 5.09
- SLC6A3 (solute carrier family 6 member 3): biochemical pActivity 6.48
- SLC6A4 (solute carrier family 6 member 4): biochemical pActivity 4.54

Compound: MEBHYDROLIN
